Gene set: BL5312 (HMGN1)
Species: Homo sapiens
Database: Harmonizome dataset NURSA Protein Complexes
Set type: protein complex
Association: protein-protein complex associations by identification of protein in complex recovered using IP-MS
Measurement: protein complex by immuno-precipitation followed by mass spectrometry

Genes (99):
- MYL6 (myosin light chain 6)
- XRCC1 (X-ray repair cross complementing 1)
- TOP2B (DNA topoisomerase II beta)
- H2AZ1 (H2A.Z variant histone 1)
- BANF1 (barrier to autointegration nuclear assembly factor 1)
- TOP1 (DNA topoisomerase I)
- H2AC8 (H2A clustered histone 8)
- USH2A (usherin)
- RFC1 (replication factor C subunit 1)
- DDX5 (DEAD-box helicase 5)
- RBBP4 (RB binding protein 4, chromatin remodeling factor)
- UBC (ubiquitin C)
- FHL3 (four and a half LIM domains 3)
- XRCC5 (X-ray repair cross complementing 5)
- XPC (XPC complex subunit, DNA damage recognition and repair factor)
- RPL7 (ribosomal protein L7)
- MDC1 (mediator of DNA damage checkpoint 1)
- RPL8 (ribosomal protein L8)
- NOTCH3 (notch receptor 3)
- TLR10 (toll like receptor 10)
- SUPT16H (SPT16 homolog, facilitates chromatin remodeling subunit)
- DBT (dihydrolipoamide branched chain transacylase E2)
- HSPA1A (heat shock protein family A (Hsp70) member 1A)
- UBTF (upstream binding transcription factor)
- H1-10 (H1.10 linker histone)
- DLST (dihydrolipoamide S-succinyltransferase)
- MKI67 (marker of proliferation Ki-67)
- RAD23B (RAD23 nucleotide excision repair protein B)
- VRK3 (VRK serine/threonine kinase 3)
- RPL27 (ribosomal protein L27)
- MTA3 (metastasis associated 1 family member 3)
- HSPB1 (heat shock protein family B (small) member 1)
- H2AC12 (H2A clustered histone 12)
- HP1BP3 (heterochromatin protein 1 binding protein 3)
- SMARCA5 (SNF2 related chromatin remodeling ATPase 5)
- H1-4 (H1.4 linker histone, cluster member)
- RFC3 (replication factor C subunit 3)
- CHD4 (chromodomain helicase DNA binding protein 4)
- SMARCE1 (SWI/SNF related BAF chromatin remodeling complex subunit E1)
- NOLC1 (nucleolar and coiled-body phosphoprotein 1)
- GOLGA7B (golgin A7 family member B)
- RUVBL2 (RuvB like AAA ATPase 2)
- SSBP1 (single stranded DNA binding protein 1)
- PAXX (PAXX non-homologous end joining factor)
- RPL13 (ribosomal protein L13)
- CLCF1 (cardiotrophin like cytokine factor 1)
- NUCLEOLIN (nucleolin multifunctional protein)
- DLAT (dihydrolipoamide S-acetyltransferase)
- XRCC6 (X-ray repair cross complementing 6)
- H4C1 (H4 clustered histone 1)
- RFC2 (replication factor C subunit 2)
- CCDC112 (coiled-coil domain containing 112)
- RPS8 (ribosomal protein S8)
- H2BC13 (H2B clustered histone 13)
- RPL7A (ribosomal protein L7a)
- LIG3 (DNA ligase 3)
- HSP90AB1 (heat shock protein 90 alpha family class B member 1)
- PCNA (proliferating cell nuclear antigen)
- LMNA (lamin A/C)
- RPS3A (ribosomal protein S3A)
- HLTF (helicase like transcription factor)
- SSRP1 (structure specific recognition protein 1)
- MACROH2A1 (macroH2A.1 histone)
- RPS4Y1 (ribosomal protein S4 Y-linked 1)
- H2BC21 (H2B clustered histone 21)
- FIGN (fidgetin, microtubule severing factor)
- RUVBL1 (RuvB like AAA ATPase 1)
- NUMA1 (nuclear mitotic apparatus protein 1)
- RFC4 (replication factor C subunit 4)
- RPA1 (replication protein A1)
- PRKDC (protein kinase, DNA-activated, catalytic subunit)
- SMC1A (structural maintenance of chromosomes 1A)
- HMGN1 (high mobility group nucleosome binding domain 1)
- RPL11 (ribosomal protein L11)
- HDAC1 (histone deacetylase 1)
- TOP2A (DNA topoisomerase II alpha)
- RPA2 (replication protein A2)
- TUBB (tubulin beta class I)
- RFC5 (replication factor C subunit 5)
- PARP1 (poly(ADP-ribose) polymerase 1)
- DCD (dermcidin)
- EEF1A1 (eukaryotic translation elongation factor 1 alpha 1)
- RPL31 (ribosomal protein L31)
- NPAS2 (neuronal PAS domain protein 2)
- HNRNPK (heterogeneous nuclear ribonucleoprotein K)
- H1-2 (H1.2 linker histone, cluster member)
- RPL18 (ribosomal protein L18)
- HSPA8 (heat shock protein family A (Hsp70) member 8)
- EXOSC3 (exosome component 3)
- EHD4 (EH domain containing 4)
- HSPA5 (heat shock protein family A (Hsp70) member 5)
- TUBB4B (tubulin beta 4B class IVb)
- SHROOM3 (shroom family member 3)
- ACTB (actin beta)
- RSF1 (remodeling and spacing factor 1)
- CYP2W1 (cytochrome P450 family 2 subfamily W member 1)
- TFAM (transcription factor A, mitochondrial)
- TUBA4A (tubulin alpha 4a)
- TMPO (thymopoietin)
